Gene set: GOMF_PHOSPHATIDYLSERINE_FLOPPASE_ACTIVITY
Species: Mus musculus
Database: MSigDB 2026.2.Mm, GO molecular function
Description: phosphatidylserine floppase activity
Exact source: GO:0090556

Members (9):
Abca1, Abca7, Atp11a, Atp11b, Atp11c, Atp8a1, Atp8a2, Atp8b1, Atp8b3
